chronic cholangitis
Mus musculus, Rat Genome Database disease ontology annotations

Identifier: DOID:9439
Parent terms: is a cholangitis
Evidence codes: IMP mutant phenotype

Genes annotated directly (1):
- Abcb4 (ATP-binding cassette, sub-family B member 4): IMP PMID:17852852
